RESTRICTIVE CARDIOMYOPATHY
Homo sapiens, Enrichr library ClinVar 2025

Set type: genes associated with a disease
Resource: https://www.ncbi.nlm.nih.gov/clinvar/

Genes (13):
AKAP9, DMD, DSG2, DSPP, FLNC, MYH6, MYH7, MYL3, SLC25A4, TNNI3, TNNT2, TRPM4, TTR
